HESX1 (Homo sapiens): relations recorded in curated interaction databases

HESX1 interacts with AIRIM (IntAct/BioGRID) [PMID 32296183]; APP (BIND); ATF2 (BIND) [PMID 15546613]; CATIP (IntAct/BioGRID) [PMID 32296183]; CBLN4 (BioGRID) [PMID 33961781]; CEBPA (BIND) [PMID 15588942]; CEBPD (BIND) [PMID 15588942]; CEBPE (BIND) [PMID 15588942]; CREBBP (BIND) [PMID 15619633]; DNMT1 (BIND) [PMID 15688037]; DNMT3A (BIND) [PMID 15688037]; DNMT3B (BIND) [PMID 15688037]; E2F1 (BIND) [PMID 10766737, 11799067]; E2F2 (BIND) [PMID 10766737]; E2F3 (BIND) [PMID 10766737]; E2F4 (BIND) [PMID 10766737, 11799067, 15525513, 15782160]; ELP3 (BIND) [PMID 15616580]; GUCD1 (IntAct/BioGRID) [PMID 32296183]; H3-4 (BIND) [PMID 15619633, 16025112]; H4C1 (BIND) [PMID 15688037]; H4C11 (BIND) [PMID 15688037]; H4C12 (BIND) [PMID 15688037]; H4C13 (BIND) [PMID 15688037]; H4C14 (BIND) [PMID 15688037]; H4C15 (BIND) [PMID 15688037].
HESX1 interacts with H4C16 (BIND) [PMID 15688037]; H4C2 (BIND) [PMID 15688037]; H4C3 (BIND) [PMID 15688037]; H4C4 (BIND) [PMID 15688037]; H4C5 (BIND) [PMID 15688037]; H4C6 (BIND) [PMID 15688037]; H4C8 (BIND) [PMID 15688037]; H4C9 (BIND) [PMID 15688037]; HDAC1 (BIND) [PMID 15619633, 15688037]; HDAC2 (BIND) [PMID 15619633]; HDAC3 (BIND) [PMID 15619633]; HDAC4 (BIND) [PMID 15619633]; HDAC5 (BIND) [PMID 15619633]; HES1 (BIND) [PMID 15546612]; HOXC8 (IntAct/BioGRID) [PMID 32296183]; JUN (BIND) [PMID 15546613]; KAT2B (BIND) [PMID 15616580]; KDM1A (IntAct/BioGRID) [PMID 23455924]; KRT25 (BIND) [PMID 15546612]; MECP2 (BIND) [PMID 14633992]; NCOR1 (BioGRID/HPRD) [PMID 9751061, 11748154]; NPAS2 (IntAct/BioGRID) [PMID 20211142]; ONECUT1 (BIND) [PMID 14988562]; PIAS2 (BIND) [PMID 15580267]; POLR2A (BIND) [PMID 15546612].
HESX1 interacts with PRMT6 (IntAct/BioGRID) [PMID 23455924]; PROP1 (HPRD) [PMID 11283314]; RBL2 (BIND) [PMID 15525513]; RBP4 (IntAct/BioGRID) [PMID 28514442, 33961781]; RBPJ (BIND) [PMID 15546612]; REST (BIND) [PMID 15035981]; SMARCA4 (BIND) [PMID 15035981, 15616580]; SMARCA5 (BIND) [PMID 15616580]; SMARCC2 (BIND) [PMID 15035981]; SP1 (BIND) [PMID 15619633]; SP3 (BIND) [PMID 15619633]; STAT3 (IntAct/BioGRID) [PMID 25814554]; SUPT16H (BIND) [PMID 15546612]; TLE1 (BioGRID) [PMID 11731482]; UBL5 (IntAct/BioGRID) [PMID 32296183].
HESX1 is in a complex with HDAC1 (CORUM) [PMID 11731482]; HDAC2 (CORUM) [PMID 11731482]; NCOR2 (CORUM) [PMID 11731482]; SIN3A (CORUM) [PMID 11731482]; SIN3B (CORUM) [PMID 11731482]; TLE1 (CORUM) [PMID 11731482].